Compound: MMV000787
Species: Homo sapiens
Database: Probes & Drugs

Targets (5):
- HT1: biochemical pActivity 5.17
- LMGT2: biochemical pActivity 5.32
- MAPT (microtubule associated protein tau): biochemical pActivity 5.0
- SLC2A1 (solute carrier family 2 member 1): biochemical pActivity 5.12
- TP53 (tumor protein p53): biochemical pActivity 5.65
